Organism: Homo sapiens
Source: GTRD 20.06
Method: at least one ChIP-seq meta-cluster of the factor in the promoter, -1000 to +100 bp from the transcription start site

Bound genes (135):
- ENSG00000267314
- STAT6 (signal transducer and activator of transcription 6)
- NUP42 (nucleoporin 42)
- POLR2H (RNA polymerase II, I and III subunit H)
- MED20 (mediator complex subunit 20)
- ZWILCH (zwilch kinetochore protein)
- ATG4C (autophagy related 4C cysteine peptidase)
- HBP1 (HMG-box transcription factor 1)
- NFYA (nuclear transcription factor Y subunit alpha)
- ENSG00000267059
- POU6F1 (POU class 6 homeobox 1)
- KIAA0586 (KIAA0586)
- KNL1 (kinetochore scaffold 1)
- RPL32 (ribosomal protein L32)
- CENPK (centromere protein K)
- LRRC23 (leucine rich repeat containing 23)
- CCDC71 (coiled-coil domain containing 71)
- LSG1 (large 60S subunit nuclear export GTPase 1)
- AC097641.2
- CAPZA2 (capping actin protein of muscle Z-line subunit alpha 2)
- VMAC (vimentin type intermediate filament associated coiled-coil protein)
- LOC107984643 (uncharacterized LOC107984643)
- DHX38 (DEAH-box helicase 38)
- ERV3-1 (endogenous retrovirus group 3 member 1, envelope)
- CEP152 (centrosomal protein 152)
- TXNL4B (thioredoxin like 4B)
- PRPF40B (pre-mRNA processing factor 40B)
- SF3B3 (splicing factor 3b subunit 3)
- AC051619.8
- S100A10 (S100 calcium binding protein A10)
- STAM-DT (STAM divergent transcript)
- FASTKD1 (FASTK mitochondrial RNA regulator 1)
- TIMM9 (translocase of inner mitochondrial membrane 9)
- MIR4512 (microRNA 4512)
- STYK1 (STY kinase 1)
- STK40 (serine/threonine kinase 40)
- ZZZ3 (zinc finger ZZ-type containing 3)
- AC013565.3
- H2AC8 (H2A clustered histone 8)
- COPB2 (coat protein complex I subunit beta 2)
- ENSG00000279602
- CCNH (cyclin H)
- ENSG00000267740
- RNY1 (RNA, Ro60-associated Y1)
- NFU1 (NFU1 iron-sulfur cluster scaffold)
- ENSG00000152926
- H2BC8 (H2B clustered histone 8)
- COPS4 (COP9 signalosome subunit 4)
- RPL28 (ribosomal protein L28)
- PPFIA3 (PPFI scaffold protein A3)
- DMXL2 (Dmx like 2)
- KAT6B (lysine acetyltransferase 6B)
- TPRXL (tetrapeptide repeat homeobox like (pseudogene))
- EIF4H (eukaryotic translation initiation factor 4H)
- COG4 (component of oligomeric golgi complex 4)
- HSPA13 (heat shock protein family A (Hsp70) member 13)
- VIPAS39 (VPS33B interacting protein, apical-basolateral polarity regulator, spe-39 homolog)
- RPS9 (ribosomal protein S9)
- SCAF11 (SR-related CTD associated factor 11)
- UQCR11 (ubiquinol-cytochrome c reductase, complex III subunit XI)
- PTGES3 (prostaglandin E synthase 3)
- PPP1R13L (protein phosphatase 1 regulatory subunit 13 like)
- S100A11 (S100 calcium binding protein A11)
- SART1 (spliceosome associated factor 1, recruiter of U4/U6.U5 tri-snRNP)
- RHBDF1 (rhomboid 5 homolog 1)
- POLH (DNA polymerase eta)
- POLK (DNA polymerase kappa)
- CYP4F11 (cytochrome P450 family 4 subfamily F member 11)
- IL20RA (interleukin 20 receptor subunit alpha)
- NOP2 (NOP2 nucleolar protein)
- GARS1 (glycyl-tRNA synthetase 1)
- LOC101926907 (uncharacterized LOC101926907)
- OARD1 (O-acyl-ADP-ribose deacylase 1)
- FAM114A2 (family with sequence similarity 114 member A2)
- BYSL (bystin like)
- ENSG00000258689
- TRGV1 (T cell receptor gamma variable 1 (non-functional))
- GALNT12 (polypeptide N-acetylgalactosaminyltransferase 12)
- NOCT (nocturnin)
- MIR200CHG (MIR200C and MIR141 host gene)
- RPL4 (ribosomal protein L4)
- ABHD2 (abhydrolase domain containing 2, acylglycerol lipase)
- NDUFA11 (NADH:ubiquinone oxidoreductase subunit A11)
- POLR1G (RNA polymerase I subunit G)
- DDR1 (discoidin domain receptor tyrosine kinase 1)
- ATP6V0D1-DT (ATP6V0D1 divergent transcript)
- RCC1 (regulator of chromosome condensation 1)
- SNORA7A (small nucleolar RNA, H/ACA box 7A)
- SMIM12 (small integral membrane protein 12)
- INTS2 (integrator complex subunit 2)
- GANC (glucosidase alpha, neutral C)
- INO80 (INO80 complex ATPase subunit)
- ABALON
- HOXB6 (homeobox B6)
- PPWD1 (peptidylprolyl isomerase domain and WD repeat containing 1)
- CCNDBP1 (cyclin D1 binding protein 1)
- PRDM1 (PR/SET domain 1)
- TTI1 (TELO2 interacting protein 1)
- ZBTB45 (zinc finger and BTB domain containing 45)
- MPG (N-methylpurine DNA glycosylase)
- CDK5 (cyclin dependent kinase 5)
- ALG1 (ALG1 chitobiosyldiphosphodolichol beta-mannosyltransferase)
- AHSA1 (activator of HSP90 ATPase activity 1)
- CERT1 (ceramide transporter 1)
- XPO5 (exportin 5)
- AC245052.1
- STPG1 (sperm tail PG-rich repeat containing 1)
- TEAD4 (TEA domain transcription factor 4)
- AL133551.1
- NDC80 (NDC80 kinetochore complex component)
- RPRD1B (regulation of nuclear pre-mRNA domain containing 1B)
- EFCAB5 (EF-hand calcium binding domain 5)
- CNP (2',3'-cyclic nucleotide 3' phosphodiesterase)
- GHET1 (gastric carcinoma proliferation enhancing transcript 1)
- CYTIP (cytohesin 1 interacting protein)
- JUN (Jun proto-oncogene, AP-1 transcription factor subunit)
- USP48 (ubiquitin specific peptidase 48)
- AC068724.1
- ACTMAP (actin maturation protease)
- PPM1D (protein phosphatase, Mg2+/Mn2+ dependent 1D)
- MATCAP1 (microtubule associated tyrosine carboxypeptidase 1)
- RAD51 (RAD51 recombinase)
- CCDC192 (coiled-coil domain containing 192)
- ATP6V0D1 (ATPase H+ transporting V0 subunit d1)
- AC116025.2
- LOC105370103 (uncharacterized LOC105370103)
- SNHG3 (small nucleolar RNA host gene 3)
- ENSG00000275944
- H4C16 (H4 histone 16)
- SDR39U1 (short chain dehydrogenase/reductase family 39U member 1)
- ZFYVE26 (zinc finger FYVE-type containing 26)
- PLAC8 (placenta associated 8)
- HSP90B1 (heat shock protein 90 beta family member 1)
- TMEM87A (transmembrane protein 87A)
- TJP1 (tight junction protein 1)

Factor: HOXC13 (homeobox C13)
